ceramide kinase activity (GO:0001729)
Homo sapiens, miEAA, GO Annotations indirect mature

microRNAs (61):
hsa-miR-101-3p, hsa-miR-1226-5p, hsa-miR-128-3p, hsa-miR-144-3p, hsa-miR-153-3p, hsa-miR-16-1-3p, hsa-miR-16-5p, hsa-miR-19a-5p, hsa-miR-19b-1-5p, hsa-miR-19b-2-5p, hsa-miR-2052, hsa-miR-26b-5p, hsa-miR-3126-5p, hsa-miR-3614-3p, hsa-miR-3680-3p, hsa-miR-3682-3p, hsa-miR-3691-3p, hsa-miR-378a-3p, hsa-miR-4270, hsa-miR-4441, hsa-miR-448, hsa-miR-449b-3p, hsa-miR-450b-5p, hsa-miR-4510, hsa-miR-455-3p,
hsa-miR-484, hsa-miR-500a-3p, hsa-miR-503-5p, hsa-miR-505-5p, hsa-miR-507, hsa-miR-515-5p, hsa-miR-519d-5p, hsa-miR-519e-5p, hsa-miR-526b-5p, hsa-miR-541-5p, hsa-miR-548a-3p, hsa-miR-548ar-3p, hsa-miR-548az-3p, hsa-miR-548e-3p, hsa-miR-548f-3p, hsa-miR-557, hsa-miR-5571-5p, hsa-miR-5582-3p, hsa-miR-5695, hsa-miR-582-5p, hsa-miR-6127, hsa-miR-6129, hsa-miR-6130, hsa-miR-6133, hsa-miR-615-3p,
hsa-miR-629-3p, hsa-miR-6516-5p, hsa-miR-6734-5p, hsa-miR-6753-5p, hsa-miR-6754-5p, hsa-miR-6827-5p, hsa-miR-6834-5p, hsa-miR-6875-5p, hsa-miR-7-5p, hsa-miR-7113-5p, hsa-miR-767-5p
